Set: MYC (part 2 of 3)
Species: Homo sapiens
Database: Harmonizome dataset ChEA Transcription Factor Targets
Description: v-myc avian myelocytomatosis viral oncogene homolog. The protein encoded by this gene is a multifunctional, nuclear phosphoprotein that plays a role in cell cycle progression, apoptosis and cellular transformation. It functions as a transcription factor that regulates transcription of specific target genes. Mutations, overexpression, rearrangement and translocation of this gene have been associated with a variety of hematopoietic tumors, leukemias and lymphomas, including Burkitt lymphoma. There is evidence to show that alternative translation initiations from an upstream, in-frame non-AUG (CUG) and a downstream AUG start site result in the production of two isoforms with distinct N-termini. The synthesis of non-AUG initiated protein is suppressed in Burkitt's lymphomas, suggesting its importance in the normal function of this gene. [provided by RefSeq, Jul 2008] (NCBI Entrez Gene Database, 4609)
Link: http://www.ncbi.nlm.nih.gov/gene/4609
Set type: transcription factor
Association: target gene-transcription factor associations from low-throughput or high-throughput transcription factor functional studies
Measurement: association by data aggregation

Genes, continued:
GPR139, GPR141, GPR150, GPR151, GPR160, GPR161, GPR162, GPR17, GPR176, GPR180, GPR19, GPR26, GPR37, GPR37L1, GPR45, GPR6, GPR68, GPR78, GPR84, GPR88, GPRC5C, GPRIN3, GPS2, GPSM2, GPSM3,
GPT2, GPX1, GPX5, GRAMD2B, GRAP, GRB10, GRB14, GRB7, GRHL1, GRHL2, GRID1, GRIK5, GRIN1, GRIN2A, GRIN2D, GRINA, GRK1, GRK2, GRK4, GRK6, GRM7, GRM8, GRP, GRPEL1, GRPEL2,
GRSF1, GRTP1, GRWD1, GSAP, GSC, GSE1, GSG1, GSK3A, GSK3B, GSN, GSPT1, GSR, GSS, GSTA1, GSTA4, GSTA5, GSTCD, GSTM1, GSTM3, GSTM5, GSTO1, GSTP1, GSTT2, GSTZ1, GSX1,
GTF2A1, GTF2E1, GTF2E2, GTF2F1, GTF2F2, GTF2H1, GTF2H3, GTF2H4, GTF2H5, GTF2I, GTF2IRD2, GTF3A, GTF3C2, GTF3C3, GTF3C4, GTF3C5, GTF3C6, GTPBP10, GTPBP2, GTPBP3, GTPBP4, GTPBP6, GTPBP8, GTSE1, GTSF1L,
GUCD1, GUCY1A1, GUCY2F, GUF1, GUK1, GULP1, GUSB, GUSBP4, GYPA, GYS1, GZF1, H1-0, H1-3, H1-5, H2AC1, H2AC11, H2AC12, H2AC13, H2AC14, H2AC15, H2AC20, H2AC21, H2AC25, H2AC4, H2AC6,
H2AJ, H2AX, H2AZ1, H2BC10, H2BC11, H2BC12, H2BC13, H2BC14, H2BC15, H2BC17, H2BC21, H2BC27P, H2BC3, H2BC4, H2BC6, H2BC8, H2BC9, H2BP2, H3-3A, H3-3B, H3C10, H3C11, H3C14, H3C15, H3C2,
H3C3, H3C4, H3C6, H3C8, H4C1, H4C11, H4C12, H4C14, H4C15, H4C16, H4C6, H4C7, H4C8, HAAO, HABP2, HABP4, HACD2, HACD4, HACL2, HADH, HADHA, HADHB, HAGH, HAND1, HAND2,
HAO1, HAO2, HAP1, HAPLN2, HARBI1, HARS1, HARS2, HAS1, HAS2, HAS3, HASPIN, HAT1, HAUS1, HAUS2, HAUS3, HAUS4, HAUS6, HAUS8, HAVCR1, HAVCR2, HAX1, HBP1, HBS1L, HCFC1, HCFC1R1,
HCN3, HCRTR1, HCST, HDAC10, HDAC2, HDAC3, HDAC4, HDAC7, HDDC2, HDGF, HDHD2, HDIP1, HDLBP, HEATR1, HEATR3, HEATR5A, HEATR6, HECTD3, HELB, HELLS, HELT, HELZ, HEMK1, HEMK2, HEPACAM2,
HERC1, HERC2, HERC4, HERPUD1, HES1, HES2, HESX1, HEXA, HEXB, HEXD, HEXIM1, HEY1, HEY2, HFE, HFM1, HGH1, HGS, HGSNAT, HHAT, HHEX, HHIP, HHLA1, HIBADH, HIBCH, HIC1,
HIC2, HIF1A, HIF3A, HIGD2A, HIKESHI, HILPDA, HINFP, HINT1, HINT3, HIP1, HIPK3, HIRA, HIRIP3, HIVEP2, HJV, HK1, HK2, HKDC1, HLA-A, HLA-DOA, HLA-DRA, HLA-E, HLCS, HLX, HM13,
HMG20A, HMGA1, HMGB1, HMGB2, HMGB4, HMGCS2, HMGN1, HMGN4, HMGN5, HMGXB3, HMGXB4, HMMR, HMOX1, HMX1, HMX2, HNF4G, HNRNPA1, HNRNPA2B1, HNRNPAB, HNRNPC, HNRNPD, HNRNPDL, HNRNPF, HNRNPH1, HNRNPH2,
HNRNPK, HNRNPL, HNRNPLL, HNRNPM, HNRNPR, HNRNPU, HNRNPUL1, HOMER2, HOMEZ, HOOK2, HOOK3, HORMAD1, HORMAD2, HOXA13, HOXA7, HOXB1, HOXB2, HOXB3, HOXB8, HOXC10, HOXC11, HOXC13, HOXD1, HOXD12, HOXD13,
HOXD4, HOXD8, HOXD9, HP1BP3, HPDL, HPS3, HPS4, HPS5, HRC, HRH3, HRK, HROB, HS2ST1, HS3ST1, HS3ST3A1, HS3ST3B1, HS3ST5, HS6ST1, HSBP1, HSCB, HSD17B10, HSD17B11, HSD17B12, HSD17B14, HSD17B4,
HSD17B7, HSD17B8, HSD3B7, HSF1, HSF4, HSH2D, HSP90AA1, HSP90AB1, HSP90B1, HSPA14, HSPA1A, HSPA1B, HSPA1L, HSPA4, HSPA5, HSPA8, HSPA9, HSPB1, HSPBAP1, HSPBP1, HSPD1, HSPE1, HTATSF1, HTR2A, HTR2C,
HTR4, HTR5BP, HTRA1, HTRA2, HTT, HUNK, HUS1, HUWE1, HVCN1, HYAL1, HYAL2, HYOU1, HYPK, IARS1, IARS2, IBA57, IBSP, IBTK, ICA1L, ICAM1, ICAM2, ICAM4, ICAM5, ID1, ID2,
ID3, IDE, IDH1, IDH3A, IDH3B, IDH3G, IDO1, IDS, IDUA, IER2, IER5L, IFFO2, IFI30, IFI35, IFI44, IFI44L, IFIT2, IFITM2, IFITM3, IFITM5, IFNA5, IFNAR2, IFRD1, IFRD2, IFT122,
IFT140, IFT20, IFT27, IFT38, IFT52, IFT56, IFT80, IGBP1, IGF1, IGF1R, IGF2, IGF2BP1, IGF2BP3, IGFALS, IGFBP2, IGFBP5, IGFBPL1, IGHMBP2, IGLC7, IGSF11, IGSF22, IGSF3, IGSF8, IGSF9, IK,
IKBKB, IKZF2, IL11, IL11RA, IL12A, IL12RB2, IL17RD, IL1R1, IL21R, IL22RA1, IL23A, IL23R, IL24, IL25, IL31RA, IL34, IL36A, IL3RA, IL40, IL5, IL6, IL6ST, IL9R, ILDR1, ILF2,
ILF3, ILK, ILKAP, IMMP2L, IMMT, IMP3, IMP4, IMPA2, IMPACT, IMPDH1, IMPDH2, INA, INAVA, INCENP, INF2, ING1, ING3, ING4, ING5, INHA, INIP, INMT, INO80, INO80B, INO80C,
INO80E, INPP4A, INPP5B, INSC, INSIG1, INSL3, INSL5, INSM1, INSR, INSRR, INTS10, INTS12, INTS13, INTS14, INTS15, INTS2, INTS3, INTS4, INTS5, INTS6, INTS7, INTU, INVS, IP6K1, IPMK,
IPO11, IPO13, IPO4, IPO7, IPO8, IPO9, IPPK, IQCC, IQCE, IQCK, IQGAP3, IQSEC1, IRAG1, IRAG2, IRAK1BP1, IRAK2, IRAK3, IRF1, IRF2BP2, IRF2BPL, IRF3, IRF8, IRF9, IRS1, IRS2,
IRS4, IRX1, IRX4, IRX6, ISCA1, ISCU, ISG15, ISG20, ISG20L2, ISL1, ISL2, ISOC1, IST1, ISX, ISY1, ISY1-RAB43, ISYNA1, ITFG2, ITGA3, ITGA6, ITGA8, ITGAL, ITGAM, ITGAV, ITGB1,
ITGB1BP1, ITGB2, ITGB3BP, ITGB4, ITGB7, ITIH1, ITM2B, ITPA, ITPK1, ITPKC, ITPR1, ITPR3, IVNS1ABP, IWS1, JADE1, JADE2, JAG1, JAG2, JAGN1, JAK1, JAK2, JAM2, JAM3, JARID2, JAZF1,
JKAMP, JMJD4, JMJD6, JMJD8, JMY, JPH1, JPH2, JPH3, JPH4, JPT2, JRK, JSRP1, JTB, JUN, JUNB, JUP, KANK1, KANK3, KANSL1, KANSL2, KANSL3, KARS1, KAT14, KAT2A, KAT5,
KAT6A, KAT7, KAT8, KATNBL1, KATNIP, KBTBD11, KBTBD2, KBTBD3, KBTBD6, KBTBD7, KBTBD8, KCMF1, KCNA1, KCNA2, KCNA5, KCNA7, KCNAB1, KCNAB2, KCNAB3, KCNB1, KCND2, KCND3, KCNE1, KCNH1, KCNH8,
KCNIP2, KCNIP4, KCNJ14, KCNJ2, KCNJ3, KCNJ6, KCNK1, KCNK3, KCNK5, KCNK6, KCNN1, KCNN2, KCNQ3, KCNQ5, KCNRG, KCNU1, KCNV1, KCTD11, KCTD12, KCTD13, KCTD15, KCTD18, KCTD20, KCTD4, KCTD5,
KCTD6, KCTD7, KCTD9, KDM1A, KDM1B, KDM2B, KDM3A, KDM3B, KDM4A, KDM4B, KDM4C, KDM5B, KDM5C, KDM6B, KDM7A, KDM8, KDR, KDSR, KEAP1, KHDC3L, KHDC4, KHDRBS1, KHSRP, KIAA0513, KIAA0753,
KIAA1143, KICS2, KIDINS220, KIF11, KIF13A, KIF15, KIF18A, KIF18B, KIF1B, KIF20A, KIF20B, KIF21B, KIF22, KIF23, KIF26B, KIF2A, KIF2C, KIF5B, KIF9, KIFC1, KIN, KIRREL1, KIT, KIZ, KLC1,
KLC4, KLF10, KLF11, KLF12, KLF13, KLF15, KLF16, KLF2, KLF4, KLF5, KLF7, KLF9, KLHDC10, KLHDC2, KLHDC3, KLHDC4, KLHL1, KLHL12, KLHL18, KLHL20, KLHL21, KLHL24, KLHL27, KLHL32, KLHL42,
KLK1, KLK11, KLK2, KLK3, KLK4, KLK6, KLRB1, KLRK1, KMO, KMT2A, KMT2B, KMT2E, KMT5A, KMT5B, KNDC1, KNL1, KNOP1, KNTC1, KPNA1, KPNA2, KPNA3, KPNA4, KPNA6, KPNB1, KPTN,
KRABD3, KRCC1, KREMEN2, KRR1, KRT14, KRT15, KRT16, KRT26, KRT34, KRT5, KRT8, KRT80, KRT84, KRT86, KRTAP26-1, KRTAP4-9, KRTAP5-4, KRTAP6-1, KRTAP6-2, KRTCAP2, KRTCAP3, KRTDAP, KSR1, KSR2, KTI12,
KYAT1, KYAT3, KYNU, L1TD1, L3HYPDH, L3MBTL2, L3MBTL4, LACTB, LACTB2, LAMB1, LAMC1, LAMP1, LAMP5, LAMTOR1, LAMTOR2, LAMTOR3, LAMTOR5, LANCL1, LANCL2, LAP3, LAPTM4A, LAPTM4B, LAPTM5, LARP1, LARP1B,
LARP4B, LARS1, LARS2, LAS1L, LASP1, LAT, LBP, LBR, LCAT, LCK, LCLAT1, LCMT1, LCN2, LCN8, LCORL, LCP1, LCTL, LDAH, LDB1, LDB2, LDHA, LDHB, LDHD, LDLR, LDLRAD2,
LDLRAD3, LDLRAD4, LDOC1, LEAP2, LEF1, LEFTY2, LEMD1, LENG1, LEPROTL1, LETM2, LGALS2, LGALS3BP, LGALS9, LGI2, LGI4, LGR6, LHB, LHFPL1, LHX1, LHX4, LHX5, LHX6, LHX8, LHX9, LIAS,
LIFR, LIG1, LIG3, LIG4, LIM2, LIMA1, LIMD1, LIMD2, LIME1, LIMK1, LIMK2, LIN28A, LIN28B, LIN52, LIN7C, LINC01561, LINC02875, LINC02912, LINC02913, LINC03124, LINGO2, LINS1, LIPE, LIPT1, LIPT2,
LITAF, LLPH, LMAN1, LMAN1L, LMAN2, LMBR1, LMBRD1, LMBRD2, LMF1, LMF2, LMLN, LMNA, LMNB1, LMNB2, LMO3, LMO7, LMX1A, LMX1B, LNPEP, LNPK, LNX2, LOC100505767, LOC101929327, LOC101929469, LOC102288414,
LOC285423, LOC388692, LOC440570, LOC441242, LOC646862, LOC650293, LOC728392, LOC81691, LONP1, LONRF2, LORICRIN, LOX, LOXL1, LOXL3, LOXL4, LPAR2, LPAR6, LPCAT1, LPIN1, LPL, LPP, LPXN, LRATD1, LRBA, LRCH1,
LRCH3, LRCH4, LRFN4, LRIF1, LRIG1, LRP1, LRP4, LRP8, LRPAP1, LRPPRC, LRRC10, LRRC17, LRRC2, LRRC20, LRRC24, LRRC25, LRRC28, LRRC34, LRRC37A, LRRC39, LRRC3B, LRRC40, LRRC46, LRRC52, LRRC55,
LRRC57, LRRC59, LRRC63, LRRC72, LRRC8D, LRRFIP1, LRRIQ1, LRRIQ4, LRRN1, LRRN4, LRRTM1, LRRTM2, LRRTM3, LRRTM4, LRSAM1, LRWD1, LSG1, LSM1, LSM10, LSM12, LSM14A, LSM14B, LSM2, LSM3, LSM4,
LSM5, LSM6, LSM7, LSM8, LSP1, LSR, LSS, LTAP1, LTB4R2, LTBP1, LTBP2, LTBP3, LTBP4, LTBR, LTC4S, LTV1, LUC7L, LUC7L2, LUC7L3, LURAP1, LUZP1, LY6E, LY6G5B, LY6G6E, LY6H,
LY9, LYAR, LYL1, LYN, LYNX1, LYPD2, LYPD6, LYPLA1, LYPLA2, LYPLAL1, LYRM1, LYRM4, LYRM7, LYSET, LYSMD2, LYSMD3, LYVE1, LYZ, LZIC, LZTR1, LZTS1, LZTS2, M6PR, MAB21L4, MACO1,
MACROD1, MACROD2, MACROH2A2, MAD1L1, MAD2L1BP, MAD2L2, MADCAM1, MADD, MAEA, MAF1, MAFG, MAFK, MAGEB3, MAGI1, MAGI3, MAGIX, MAGOH, MAGT1, MAK16, MALAT1, MALL, MALSU1, MAML3, MAMSTR, MAN1A1,
MAN1A2, MAN1B1, MAN2B1, MAN2C1, MANBA, MANEA, MANF, MANSC1, MAOA, MAP10, MAP1B, MAP1LC3B, MAP1LC3C, MAP1S, MAP2K1, MAP2K2, MAP2K3, MAP2K5, MAP2K6, MAP2K7, MAP3K1, MAP3K11, MAP3K12, MAP3K13, MAP3K20,
MAP3K6, MAP3K7, MAP4, MAP4K1, MAP4K2, MAP4K4, MAP7, MAP7D1, MAPDA, MAPK1, MAPK10, MAPK11, MAPK1IP1L, MAPK3, MAPK4, MAPK6, MAPK7, MAPK8IP1, MAPK8IP3, MAPK9, MAPKAPK3, MAPRE2, MAPT, MARCHF3, MARCHF5,
MARCHF8, MARCHF9, MARCKS, MARK1, MARS1, MARS2, MAST1, MAST3, MASTL, MAT2A, MAT2B, MATCAP1, MATK, MATN1, MATN4, MATR3, MAU2, MAX, MAZ, MB21D2, MBD2, MBD3, MBD3L2, MBD6, MBLAC2,
MBNL3, MBOAT7, MBP, MBTPS1, MBTPS2, MC5R, MCAT, MCCC2, MCEE, MCF2L, MCFD2, MCHR1, MCHR2, MCL1, MCM10, MCM2, MCM3, MCM3AP, MCM4, MCM5, MCM6, MCM7, MCM8, MCM9, MCMBP,
MCPH1, MCRIP1, MCRIP2, MCTP2, MCTS2, MCU, MDC1, MDFI, MDFIC, MDGA2, MDH1B, MDH2, MDK, MDM2, MDM4, MDN1, ME2, MEA1, MEAF6, MEAK7, MECOM, MECR, MED1, MED11, MED15,
MED17, MED18, MED19, MED20, MED21, MED22, MED25, MED28, MED31, MED4, MED7, MEF2C, MEF2D, MEGF10, MEGF6, MEGF9, MEIS1, MEIS2, MELK, MEMO1, MEN1, MEPCE, MESD, MEST, MET,
METAP1D, METAP2, METTL1, METTL13, METTL14, METTL15, METTL16, METTL17, METTL18, METTL21A, METTL23, METTL26, METTL2A, METTL3, METTL4, METTL5, METTL6, METTL8, METTL9, MEX3C, MEX3D, MFAP2, MFAP3, MFAP3L, MFHAS1,
MFNG, MFRP, MFSD11, MFSD2A, MFSD6, MFSD8, MGA, MGAT1, MGAT2, MGAT5B, MGLL, MGME1, MGMT, MGRN1, MGST2, MGST3, MIA2, MIB1, MIB2, MICAL1, MICAL2, MICAL3, MICALL2, MICB, MICOS10,
MICOS13, MID1IP1, MIDEAS, MIDN, MIEF1, MIEF2, MIEN1, MIER1, MIER2, MIER3, MIF, MIF4GD, MIMS1, MIMS2, MINAR1, MINAR2, MINDY1, MINDY3, MINK1, MINPP1, MIOX, MIP, MIPEP, MIR629, MIS12,
MIS18BP1, MISO1, MITD1, MITF, MIX23, MIXL1, MKI67, MKKS, MKLN1, MKRN1, MKRN2, MLC1, MLEC, MLF2, MLH1, MLLT1, MLLT10, MLLT11, MLLT3, MLLT6, MLPH, MLXIP, MLXIPL, MMAA, MMAB,
MMACHC, MMADHC, MMD, MMEL1, MMP10, MMP2, MMP21, MMP23B, MMP24, MMP25, MMP28, MMP7, MMP9, MMS19, MMUT, MN1, MND1, MNMIP1, MNS1, MNT, MOAP1, MOB1A, MOB1B, MOB3A, MOB3C,
MOB4, MOCOS, MOG, MOGS, MON1B, MON2, MORC1, MORC3, MORF4L1, MORF4L2, MORN3, MOS, MOSPD3, MOV10, MOV10L1, MPC2, MPDU1, MPG, MPHOSPH10, MPHOSPH8, MPHOSPH9, MPI, MPLKIP, MPND, MPP2,
MPPED1, MPPED2, MPRIP, MPZL1, MPZL2, MRAS, MRC2, MRE11, MREG, MRI1, MRM1, MRM3, MRNIP, MRO, MROH8, MRPL1, MRPL10, MRPL11, MRPL12, MRPL13, MRPL15, MRPL16, MRPL17, MRPL18, MRPL2,
MRPL20, MRPL22, MRPL23, MRPL24, MRPL27, MRPL28, MRPL3, MRPL30, MRPL32, MRPL33, MRPL34, MRPL35, MRPL36, MRPL37, MRPL38, MRPL39, MRPL4, MRPL40, MRPL41, MRPL42, MRPL43, MRPL45, MRPL47, MRPL48, MRPL49,
MRPL50, MRPL51, MRPL52, MRPL54, MRPL55, MRPL57, MRPL58, MRPL9, MRPS10, MRPS11, MRPS12, MRPS14, MRPS15, MRPS18A, MRPS18B, MRPS2, MRPS24, MRPS25, MRPS27, MRPS28, MRPS30, MRPS31, MRPS33, MRPS34, MRPS35,
MRPS5, MRPS6, MRPS9, MRRF, MRTFA, MRTFB, MRTO4, MS4A10, MS4A2, MS4A6A, MS4A7, MSANTD3, MSC, MSH3, MSH4, MSH6, MSI2, MSL1, MSL3, MSR1, MSRA, MSRB3, MSTO1, MSX1, MT3,
MT4, MTA1, MTA2, MTAP, MTBP, MTCH2, MTCL1, MTCL2, MTDH, MTERF1, MTERF2, MTERF4, MTF2, MTFMT, MTFP1, MTFR1, MTFR1L, MTFR2, MTG1, MTG2, MTHFD1, MTHFD1L, MTHFD2, MTHFR, MTHFS,
MTHFSD, MTIF2, MTMR10, MTMR2, MTMR4, MTMR8, MTNAP1, MTNR1A, MTNR1B, MTO1, MTOR, MTPAP, MTPN, MTRES1, MTREX, MTRF1, MTRF1L, MTRFR, MTRR, MTSS1, MTTP, MTUS1, MTVR2, MTX1, MTX2,
MTX3, MUC2, MUC3A, MUC5B, MUL1, MUM1, MUS81, MUSTN1, MUTYH, MVB12A, MVB12B, MVD, MVK, MXD3, MXD4, MXRA8, MYADM, MYB, MYBBP1A, MYBL2, MYBPC1, MYC, MYCBP, MYCBP2, MYCL,
MYCN, MYD88, MYDGF, MYEF2, MYG1, MYH10, MYH14, MYH8, MYH9, MYL1, MYL11, MYL12B, MYL6B, MYL7, MYLK, MYNN, MYO10, MYO16, MYO1A, MYO1C, MYO1D, MYO1F, MYO1G, MYO5A, MYO5B,
MYO5C, MYO7A, MYO9B, MYOF, MYOM3, MYOT, MYT1, MYT1L, MZB1, MZT1, N4BP2, N4BP3, NAA10, NAA15, NAA16, NAA25, NAA35, NAA38, NAA40, NAA50, NAALAD2, NAALADL2, NAB2, NABP1, NABP2,
NACA, NACC1, NACC2, NADK, NAGA, NAGK, NAGLU, NAGPA, NAIF1, NALCN, NALF2, NAMPT, NANOG, NANOS1, NANP, NANS, NAP1L1, NAP1L4, NAPA, NAPG, NARS1, NARS2, NASP, NAT10, NAT14,
NAT2, NAT8, NAT8B, NATD1, NAV1, NAXE, NBEA, NBEAL2, NBL1, NBN, NBPF1, NBPF10, NBPF11, NBPF8, NBR1, NCALD, NCAM1, NCAM2, NCAPD2, NCAPD3, NCAPG, NCAPH, NCAPH2, NCBP1, NCBP2,
NCDN, NCK1, NCK2, NCKAP1, NCKAP5L, NCLN, NCMAP, NCOA4, NCOA5, NCOA7, NCOR1, NCOR2, NCS1, NDC1, NDC80, NDEL1, NDFIP1, NDOR1, NDRG3, NDRG4, NDST1, NDST2, NDUFA1, NDUFA10, NDUFA12,
NDUFA13, NDUFA3, NDUFA5, NDUFA6, NDUFA7, NDUFA9, NDUFAB1, NDUFAF3, NDUFAF4, NDUFAF5, NDUFAF7, NDUFB10, NDUFB11, NDUFB2, NDUFB4, NDUFB5, NDUFB6, NDUFB7, NDUFC1, NDUFS1, NDUFS2, NDUFS3, NDUFS4, NDUFS5, NDUFS6,
NDUFS7, NDUFS8, NDUFV1, NDUFV2, NDUFV3, NECAP1, NECTIN2, NECTIN3, NEDD4, NEDD4L, NEDD8, NEFH, NEGR1, NEIL1, NEIL2, NEK1, NEK2, NEK4, NEK6, NEK7, NEK8, NELFA, NELFB, NELL2, NEMF,
NEU2, NEURL1, NEURL2, NEUROD2, NEUROG1, NF2, NFAT5, NFATC1, NFATC2, NFATC2IP, NFATC3, NFATC4, NFE2L1, NFE2L2, NFIA, NFIB, NFIX, NFKB2, NFKBIA, NFKBIZ, NFRKB, NFS1, NFU1, NFX1, NFXL1,
NFYA, NFYB, NFYC, NGDN, NGLY1, NGRN, NHEJ1, NHERF1, NHERF2, NHLH2, NHLRC1, NHLRC2, NHLRC3, NHP2, NHSL1, NIBAN1, NIBAN2, NID2, NIF3L1, NIFK, NIM1K, NIN, NINJ1, NINJ2, NINL,
NIP7, NIPA1, NIPA2, NIPAL1, NIPAL2, NIPSNAP1, NIPSNAP2, NIPSNAP3A, NISCH, NIT1, NIT2, NKAIN3, NKAIN4, NKAPD1, NKG7, NKIRAS1, NKRF, NKX2-1, NKX2-5, NKX2-8, NKX6-1, NLE1, NLGN1, NLGN2, NLGN4X,
NLN, NLRP1, NLRP10, NLRP3, NLRP4, NMB, NMD3, NME1, NME2, NME3, NME4, NME6, NME7, NMNAT3, NMRAL1, NMRK2, NMT1, NMT2, NOA1, NOAZFP, NOB1, NOC3L, NOC4L, NOCT, NOL10,
NOL11, NOL12, NOL3, NOL4, NOL6, NOL7, NOL8, NOL9, NOLC1, NOMO1, NONO, NOP10, NOP14, NOP16, NOP2, NOP53, NOP56, NOP58, NOP9, NOPCHAP1, NOS3, NOSTRIN, NOTCH1, NOTCH2NLA, NOX3,
NOX5, NOXA1, NOXO1, NPAS1, NPAS4, NPAT, NPB, NPC2, NPEPL1, NPHP1, NPHP4, NPHS2, NPLOC4, NPM1, NPM3, NPNT, NPR1, NPR3, NPRL2, NPTN, NPTX1, NPTX2, NPW, NQO1, NR0B2,
NR1D1, NR1D2, NR1H2, NR1I2, NR2C2AP, NR2F1, NR2F2, NR2F6, NR3C1, NR3C2, NR4A1, NR4A2, NR4A3, NR5A2, NR6A1, NRAP, NRARP, NRAS, NRBF2, NRDE2, NRF1, NRG3, NRGN, NRIP3, NRM,
NRN1, NRN1L, NRP2, NRROS, NRTN, NRXN2, NRXN3, NSA2, NSD3, NSF, NSFL1C, NSG1, NSL1, NSMAF, NSMCE3, NSMF, NSRP1, NSUN2, NSUN3, NSUN4, NSUN5P1, NSUN6, NSUN7, NT5C, NT5C3A,
NT5DC2, NT5DC3, NT5M, NTAQ1, NTF3, NTHL1, NTMT1, NTN1, NTN4, NTNG1, NTPCR, NTRK2, NTRK3, NTSR2, NUB1, NUBP1, NUBP2, NUCB2, NUCKS1, NUCLEOLIN, NUDC, NUDCD1, NUDCD2, NUDCD3, NUDT1,
NUDT14, NUDT15, NUDT16L1, NUDT17, NUDT19, NUDT21, NUDT3, NUDT4, NUDT5, NUDT6, NUDT8, NUDT9, NUF2, NUFIP1, NUFIP2, NUMBL, NUP107, NUP133, NUP153, NUP155, NUP160, NUP188, NUP205, NUP210, NUP214,
NUP35, NUP37, NUP42, NUP43, NUP50, NUP54, NUP58, NUP62, NUP85, NUP88, NUP93, NUP98, NUPR1, NUSAP1, NUTF2, NUTM1, NVL, NWD1, NXF1, NXNL1, NXPH1, NXPH2, NXPH4, NXT1, NXT2,
NYAP1, OARD1, OAS1, OAS2, OAS3, OAZ1, OBI1, OBSCN, OCA2, OCEL1, OCIAD1, OCIAD2, OCM, ODAD1, ODAD3, ODAD4, ODAPH, ODC1, ODF2, ODR4, OFD1, OGDH, OGDHL, OGFOD1, OGFOD2,
OGFOD3, OGG1, OGT, OIP5, OLA1, OLFM2, OLFM4, OLFML2A, OLIG1, OMA1, OMP, ONECUT2, OOEP, OPA1, OPCML, OPN3, OPRK1, OR10A3, OR10A5, OR10X1, OR11H4, OR11H6, OR13F1, OR1D5, OR1F1,
OR1I1, OR2A25, OR2AT4, OR2B6, OR2T4, OR4C15, OR4D10, OR4D11, OR4D9, OR51E2, OR51I1, OR51I2, OR52B4, OR52E4, OR52H1, OR52K2, OR52R1, OR52W1, OR56A3, OR56B1, OR5D14, OR5V1, OR6C76, OR6P1, OR7C2,
OR9Q1, ORAI1, ORAI2, ORAI3, ORC1, ORC2, ORC3, ORC5, ORC6, ORMDL2, OSBP, OSBP2, OSBPL11, OSBPL1A, OSBPL5, OSCAR, OSER1, OSGEP, OSGIN1, OSGIN2, OSMR, OSR2, OSTC, OTOF, OTOP2,
OTP, OTUB1, OTUD4, OTUD6B, OTUD7A, OTUD7B, OTULIN, OXCT1, OXCT2, OXLD1, OXNAD1, OXR1, OXSM, OXT, P2RX2, P2RX3, P2RX4, P2RX5, P3H3, P3H4, P4HA1, P4HB, PA2G4, PABIR1, PABPC1,
PABPC1P2, PABPC4, PABPN1, PABPN1L, PACC1, PACS1, PADI1, PADI3, PADI4, PAFAH1B1, PAFAH1B2, PAFAH1B3, PAFAH2, PAG1, PAICS, PAIP2B, PAK1IP1, PALB2, PALM2AKAP2, PALMD, PALS1, PALS2, PAM16, PAN2, PAN3,
PANK1, PANK2, PANK4, PAOX, PAPOLG, PAQR3, PAQR4, PAQR7, PAQR9, PARD3, PARG, PARK7, PARL, PARN, PARP1, PARP11, PARP14, PARP2, PARP3, PARS2, PARVA, PASK, PATL1, PATZ1, PAWR,
PAX1, PAX5, PAX6, PAX8, PAXIP1, PBDC1, PBK, PBOV1, PBRM1, PBX2, PBX3, PBXIP1, PC, PCBD2, PCBP1, PCBP2, PCBP4, PCCB, PCDH10, PCDH15, PCDH17, PCDH7, PCDH9, PCDHB17P, PCDHB18P,
PCDHB2, PCDHGA1, PCDHGA10, PCDHGA11, PCDHGA12, PCDHGA3, PCDHGA4, PCDHGA5, PCDHGA8, PCDHGA9, PCDHGB1, PCDHGB2, PCDHGB3, PCDHGB4, PCDHGB5, PCDHGB6, PCDHGB7, PCED1A, PCF11, PCGF2, PCGF3, PCGF5, PCGF6, PCID2, PCIF1,
PCK2, PCLAF, PCM1, PCMT1, PCMTD1, PCNA, PCNP, PCNT, PCNX3, PCNX4, PCOLCE, PCOLCE2, PCSK2, PCYOX1L, PCYT1A, PCYT2, PDAP1, PDCD11, PDCD1LG2, PDCD2, PDCD2L, PDCD5, PDCD6, PDCD6IP, PDCD7,
PDE10A, PDE12, PDE2A, PDE3A, PDE4A, PDE6D, PDE6G, PDE8A, PDE9A, PDGFA, PDGFB, PDGFD, PDGFRA, PDGFRL, PDHX, PDIA4, PDIA5, PDIA6, PDK1, PDLIM1, PDP1, PDP2, PDRG1, PDS5A, PDS5B,
PDSS1, PDSS2, PDX1, PDXK, PDXP, PDYN, PDZD4, PDZD8, PDZK1, PDZRN3, PEAK1, PEBP1, PECR, PEF1, PELI2, PELO, PELP1, PEMT, PENK, PER1, PER2, PERP, PES1, PEX1, PEX11B,
PEX12, PEX13, PEX19, PEX3, PFDN2, PFDN4, PFDN5, PFDN6, PFKFB2, PFKFB3, PFKL, PFKP, PFN1, PFN4, PGAM1, PGAM5, PGAP6, PGBD3, PGBD4, PGBD5, PGBDF, PGCKA1, PGD, PGF, PGK1,
PGLS, PGM2, PGM2L1, PGP, PGPEP1, PGPEP1L, PGRMC1, PHACTR3, PHACTR4, PHAF1, PHAX, PHB1, PHB2, PHC1, PHC2, PHF10, PHF12, PHF20, PHF21A, PHF23, PHF5A, PHF7, PHGDH, PHKG2, PHLDA2,
PHLDA3, PHLPP1, PHOSPHO1, PHOX2A, PHOX2B, PHPT1, PHRF1, PHTF2, PHYHIP, PHYKPL, PI15, PIAS2, PIAS4, PIBF1, PICALM, PICK1, PID1, PIDD1, PIF1, PIGB, PIGL, PIGM, PIGO, PIGQ, PIGS,
PIGU, PIGV, PIGW, PIGX, PIGY, PIH1D1, PIH1D2, PIK3AP1, PIK3C2A, PIK3C2B, PIK3CB, PIK3CD, PIK3IP1, PIK3R1, PIK3R2, PIKFYVE, PILRB, PIM1, PIM3, PIN1, PINX1, PIP4K2B, PIP4P1, PIP5K1A, PIP5K1B,
PIP5K1C, PIP5KL1, PISD, PITHD1, PITPNB, PITPNC1, PITRM1, PITX1, PITX2, PJA2, PKD1L2, PKD1L3, PKD2, PKDREJ, PKIB, PKLR, PKM, PKP2, PKP4, PLA2G10, PLA2G15, PLA2G1B, PLA2G4F, PLA2G5, PLA2G6,
PLAA, PLAAT2, PLAAT3, PLAC9, PLAG1, PLAGL1, PLAGL2, PLBD2, PLCB1, PLCB3, PLCB4, PLCD3, PLCD4, PLCG2, PLCXD1, PLD5, PLEC, PLEKHA1, PLEKHA4, PLEKHA5, PLEKHA6, PLEKHA7, PLEKHB2, PLEKHD1, PLEKHF2,
PLEKHG3, PLEKHJ1, PLG, PLK1, PLK4, PLLP, PLOD1, PLOD3, PLP2, PLPBP, PLPP2, PLPP3, PLPP6, PLPPR5, PLSCR1, PLSCR3, PLTP, PLVAP, PLXDC1, PLXDC2, PLXNA2, PLXNA4, PM20D1, PM20D2, PMCHL1,
PMF1, PML, PMM1, PMM2, PMP22, PMS2, PMS2P3, PMVK, PNKD, PNKP, PNLDC1, PNMA2, PNN, PNO1, PNPLA2, PNPLA6, PNPLA7, PNPLA8, PNPO, PNPT1, PNRC1, PNRC2, POC5, PODNL1, PODXL,
PODXL2, POFUT2, POFUT3, POFUT4, POGK, POGLUT1, POGLUT2, POGLUT3, POGZ, POLA1, POLA2, POLD1, POLD2, POLD3, POLDIP2, POLE, POLE3, POLE4, POLG, POLG2, POLH, POLI, POLM, POLN, POLR1A,
POLR1B, POLR1C, POLR1D, POLR1E, POLR1F, POLR1G, POLR2A, POLR2B, POLR2D, POLR2E, POLR2F, POLR2H, POLR2I, POLR2J, POLR2M, POLR3A, POLR3B, POLR3C, POLR3D, POLR3E, POLR3F, POLR3G, POLR3H, POLR3K, POLRMT,
POMK, POMP, POMT1, POMT2, PON3, POP1, POP4, POP5, POP7, POSTN, POU2F1, POU2F2, POU3F1, POU3F2, POU4F1, POU4F2, POU4F3, POU5F1, POU6F1, POU6F2, PP2D1, PPA1, PPA2, PPAN, PPARG,
PPARGC1A, PPARGC1B, PPCDC, PPCS, PPEF1, PPEF2, PPHLN1, PPIA, PPIAL4A, PPIB, PPIC, PPID, PPIE, PPIF, PPIH, PPIL1, PPIL2, PPIL3, PPIL4, PPIP5K1, PPIP5K2, PPM1A, PPM1B, PPM1D, PPM1E,
PPM1G, PPM1K, PPM1L, PPM1N, PPP1CA, PPP1CB, PPP1CC, PPP1R10, PPP1R12C, PPP1R13B, PPP1R13L, PPP1R14A, PPP1R14B, PPP1R15A, PPP1R15B, PPP1R16A, PPP1R16B, PPP1R18, PPP1R1B, PPP1R2, PPP1R21, PPP1R35, PPP1R36, PPP1R3A, PPP1R3B,
PPP1R7, PPP1R8, PPP1R9B, PPP2CA, PPP2R1A, PPP2R2A, PPP2R2B, PPP2R2D, PPP2R3C, PPP2R5B, PPP2R5C, PPP3CA, PPP3CB, PPP3R2, PPP4C, PPP4R1, PPP4R2, PPP4R3A, PPP4R3B, PPP5C, PPP6C, PPP6R1, PPP6R2, PPP6R3, PPRC1,
PPT1, PPT2, PPTC7, PRAG1, PRAM1, PRAMEF12, PRAMEF16, PRAMEF9, PRAP1, PRC1, PRCC, PRCD, PRCP, PRDM1, PRDM10, PRDM13, PRDM14, PRDM16, PRDM2, PRDM4, PRDM5, PRDX1, PRDX2, PRDX3, PRDX5,
PRDX6, PRELID1, PRELID3A, PRELID3B, PREPL, PRG1, PRG2, PRICKLE1, PRIM2, PRKAA1, PRKAA2, PRKAB1, PRKAB2, PRKACB, PRKAG1, PRKAG2, PRKAG3, PRKAR1B, PRKAR2A, PRKCA, PRKCD, PRKCQ, PRKCSH, PRKD1, PRKDC,
PRKN, PRKRIP1, PRL, PRLHR, PRMT1, PRMT2, PRMT2IP, PRMT3, PRMT5, PRMT6, PRMT7, PRMT8, PROC, PROCR, PRODH, PRODH2, PROK1, PROK2, PROKR1, PROP1, PRORP, PROSER1, PROSER2, PROX1, PROX2,
PRPF18, PRPF19, PRPF3, PRPF31, PRPF38A, PRPF38B, PRPF4, PRPF40A, PRPF6, PRPF8, PRPS1, PRPSAP1, PRR11, PRR14, PRR16, PRR3, PRR30, PRR5L, PRR7, PRRC2A, PRRC2B, PRRC2C, PRRG2, PRRG4, PRSS12,
PRSS23, PRSS3, PRSS36, PRSS38, PRSS41, PRSS54, PRSS8, PRTG, PRUNE2, PSAPL1, PSAT1, PSD3, PSEN1, PSEN2, PSENEN, PSIP1, PSMA1, PSMA2, PSMA3, PSMA5, PSMA6, PSMA7, PSMB1, PSMB10, PSMB2,
PSMB3, PSMB4, PSMB6, PSMB7, PSMC2, PSMC3, PSMC3IP, PSMC5, PSMC6, PSMD12, PSMD13, PSMD14, PSMD3, PSMD5, PSMD7, PSME3, PSMG1, PSMG2, PSMG3, PSPC1, PSPH, PSRC1, PSTK, PTAFR, PTBP1,
PTBP2, PTCD2, PTCD3, PTCH1, PTCH2, PTCRA, PTDSS1, PTDSS2, PTEN, PTGDS, PTGER4, PTGES2, PTGES3, PTH2, PTHLH, PTK6, PTK7, PTMA, PTN, PTP4A1, PTP4A2, PTPA, PTPDC1, PTPN1, PTPN11,
PTPN12, PTPN14, PTPN18, PTPN2, PTPN22, PTPN23, PTPN3, PTPN5, PTPN6, PTPN7, PTPRA, PTPRC, PTPRD, PTPRE, PTPRF, PTPRK, PTPRN2, PTPRO, PTPRR, PTPRU, PTPRZ1, PTRH2, PTS, PTTG1IP, PUF60,
PUM1, PUM2, PUM3, PURB, PUS1, PUS10, PUS3, PUS7, PVR, PWP1, PWP2, PWWP2A, PXDC1, PXT1, PXYLP1, PYCARD, PYCR1, PYCR2, PYDC1, PYM1, QARS, QDPR, QKI, QPCTL, QRFP
